Compound: TOP-1288
Species: Homo sapiens
Database: Probes & Drugs

Targets (6):
- CYP3A4 (cytochrome P450 family 3 subfamily A member 4): biochemical pActivity 5.11
- GSK3A (glycogen synthase kinase 3 alpha): biochemical pActivity 6.39
- MAPK12 (mitogen-activated protein kinase 12): biochemical pActivity 6.65
- MAPK14 (mitogen-activated protein kinase 14): biochemical pActivity 6.65
- SRC (SRC proto-oncogene, non-receptor tyrosine kinase): biochemical pActivity 7.62
- SYK (spleen associated tyrosine kinase): biochemical pActivity 6.23
